GO term: ubiquitin conjugating enzyme activity
Species: Homo sapiens
Database: Gene Ontology annotations
Description: Isoenergetic transfer of ubiquitin from one protein to another via the reaction X-ubiquitin + Y = Y-ubiquitin + X, where both the X-ubiquitin and Y-ubiquitin linkages are thioester bonds between the C-terminal glycine of ubiquitin and a sulfhydryl side group of a cysteine residue.
Identifier: GO:0061631
Parent terms: is a ubiquitin-protein transferase activity; is a ubiquitin-like protein conjugating enzyme activity
Aspect: molecular function
Evidence codes: EXP inferred from experiment; IBA biological aspect of ancestor; IDA direct assay; IEA electronic annotation; IKR key residues; IMP mutant phenotype; ISS sequence or structural similarity; TAS traceable author statement

Genes annotated directly (27):
- AKTIP (AKT interacting protein): enables, IBA
- CDC34 (cell division cycle 34, ubiquitin conjugating enzyme): enables, EXP PMID:12037680; IDA PMID:20061386; IEA; IBA
- TAF1 (TATA-box binding protein associated factor 1): enables, IDA (has input AR; part of positive regulation of transcription by RNA polymerase II) PMID:20181722
- UBE2A (ubiquitin conjugating enzyme E2 A): enables, IDA PMID:11953320; IDA PMID:16337599; IDA PMID:20061386; IDA (part of positive regulation of mitophagy) PMID:23685073; 4 more
- UBE2B (ubiquitin conjugating enzyme E2 B): enables, EXP PMID:20061386; IDA PMID:38182926; IEA; IBA
- UBE2C (ubiquitin conjugating enzyme E2 C): enables, IDA PMID:12629039; IDA PMID:27910872; IEA; IBA
- UBE2D1 (ubiquitin conjugating enzyme E2 D1): enables, IDA (has input TP53) PMID:15247280; EXP PMID:18042044; IDA PMID:19103148; EXP PMID:19854139; 6 more
- UBE2D2 (ubiquitin conjugating enzyme E2 D2): enables, IDA PMID:14593114; IDA (has input TP53) PMID:15247280; EXP PMID:18042044; EXP PMID:18703417; 6 more
- UBE2D3 (ubiquitin conjugating enzyme E2 D3): enables, IDA PMID:10230407; IDA PMID:20017557; IDA PMID:20061386; IDA PMID:21068390; 5 more
- UBE2D4 (ubiquitin conjugating enzyme E2 D4): enables, IDA PMID:21685362; IEA; IBA
- UBE2E1 (ubiquitin conjugating enzyme E2 E1): enables, IDA (has input TP53) PMID:15247280; IDA PMID:20061386; IDA (part of protein monoubiquitination; has input SETDB1; directly positively regulates histone H3K9 trimethyltransferase activity) PMID:27237050; IEA; 1 more
- UBE2E2 (ubiquitin conjugating enzyme E2 E2): enables, IDA PMID:21628527; IDA (part of protein monoubiquitination; has input SETDB1; directly positively regulates histone H3K9 trimethyltransferase activity) PMID:27237050; IDA PMID:9371400; IEA; 1 more
- UBE2E3 (ubiquitin conjugating enzyme E2 E3): enables, IDA (part of protein monoubiquitination; has input SETDB1; directly positively regulates histone H3K9 trimethyltransferase activity) PMID:27237050; IEA; IBA
- UBE2G1 (ubiquitin conjugating enzyme E2 G1): enables, IDA PMID:14593114; IDA PMID:20061386; IEA; IBA
- UBE2G2 (ubiquitin conjugating enzyme E2 G2): enables, IDA PMID:20061386; IEA; IBA
- UBE2H (ubiquitin conjugating enzyme E2 H): enables, EXP PMID:17588522; EXP PMID:20061386; EXP PMID:22496338; EXP PMID:29911972; 3 more
- UBE2J1 (ubiquitin conjugating enzyme E2 J1): enables, IMP PMID:21245296; IEA; IBA
- UBE2J2 (ubiquitin conjugating enzyme E2 J2): enables, IDA PMID:20061386; IDA (has input NPRL2) PMID:36528027; IEA; IBA
- UBE2L3 (ubiquitin conjugating enzyme E2 L3): enables, IDA PMID:20061386; IEA; IBA
- UBE2N (ubiquitin conjugating enzyme E2 N): contributes to, IEA | enables, IMP PMID:17349954; IDA (part of proteasome-mediated ubiquitin-dependent protein catabolic process; part of negative regulation of TORC1 signaling; has input RPTOR) PMID:35927303; TAS PMID:8902611; IEA; 2 more
- UBE2NL (ubiquitin conjugating enzyme E2 N like (gene/pseudogene)): enables, IBA
- UBE2O (ubiquitin conjugating enzyme E2 O): enables, IDA PMID:23455153; IEA; IBA
- UBE2QL1 (ubiquitin conjugating enzyme E2 QL1): enables, IDA PMID:24000165; IEA; IBA
- UBE2R2 (ubiquitin conjugating enzyme E2 R2): enables, IDA PMID:20061386; IEA; IBA
- UBE2S (ubiquitin conjugating enzyme E2 S): enables, EXP PMID:19820702; EXP PMID:19822757; IDA PMID:21376237; IDA PMID:27910872; 2 more
- UBE2T (ubiquitin conjugating enzyme E2 T): enables, IDA PMID:19589784; EXP PMID:20061386; IEA; IBA
- UBE2W (ubiquitin conjugating enzyme E2 W): enables, EXP PMID:20061386; IDA PMID:23509263; EXP PMID:23560854; EXP PMID:23696636; 3 more

Genes annotated directly: enables, IEA; IBA (8):
- BIRC6 (baculoviral IAP repeat containing 6)
- UBE2K (ubiquitin conjugating enzyme E2 K)
- UBE2L5 (ubiquitin conjugating enzyme E2 L5)
- UBE2L6 (ubiquitin conjugating enzyme E2 L6)
- UBE2Q1 (ubiquitin conjugating enzyme E2 Q1)
- UBE2Q2 (ubiquitin conjugating enzyme E2 Q2)
- UBE2U (ubiquitin conjugating enzyme E2 U)
- UBE2Z (ubiquitin conjugating enzyme E2 Z)

Shown not to apply (1):
- TSG101 (tumor susceptibility 101): enables, IKR PMID:9241264

Complexes and other annotated entities (2):
- UBC13-UEV1A ubiquitin-conjugating enzyme E2 complex: enables, IDA PMID:11057907
- UBC13-MMS2 ubiquitin-conjugating enzyme E2 complex: enables, IDA PMID:10089880
